Gene set: Barrett Esophagus
Species: Homo sapiens
Database: Harmonizome dataset DisGeNET Gene-Disease Associations
Link: https://www.disgenet.org/browser/0/1/0/C1333324
Set type: disease
Association: gene-disease associations curated from genetic association studies
Measurement: genetic association by data aggregation from genome-wide association and other genetic association studies

Genes (449):
ABCC5, ACE, ACTB, ADAM9, ADIPOQ, ADIPOR1, ADIPOR2, ADRB2, AGO3, AGR2, AGT, AGTR1, AICDA, AKAP12, AKR1B10, AKR1C2, ALDH1A2, AMACR, AMPD1, ANPEP, ANXA1, ANXA10, APC, APEX1, APOB,
APOBEC1, APRT, ARID1A, ASCC1, ATM, ATOH1, ATP12A, ATP2A3, ATP4A, AXIN2, AZIN2, B3GAT2, BARX1, BCAR1, BCL2, BCL3, BECN1, BEST2, BEST3, BFAR, BMI1, BMP4, BNC2, BRCA1, BUB1,
C9, CAT, CAV1, CCKBR, CCN1, CCNA2, CCND1, CD1A, CD44, CD55, CD80, CDH1, CDH13, CDH17, CDK2, CDK4, CDK9, CDKN2A, CDO1, CDX1, CDX2, CEACAM6, CEP72, CFTR, CHST11,
CKAP4, CLDN2, CLDN4, CLDN7, COL1A1, COMMD3-BMI1, CRTC1, CRYZ, CSE1L, CTHRC1, CTNNB1, CTNND1, CTSD, CTSE, CXCL10, CXCL8, CXCR4, CYLD, CYP17A1, CYP26A1, DAD1, DAPK1, DCC, DCLK1, DCTN6,
DDC, DECR1, DEFB1, DKK1, DNASE1, DPP4, E2F3, EDN1, EGF, EGFR, EIF2B5, ELANE, ENG, EPC2, EPCAM, EPHB4, ERBB2, ERCC2, ESR1, EYA4, F2R, FABP1, FABP6, FAS, FASLG,
FASN, FGF1, FGF2, FGFR2, FH, FHIT, FN1, FNDC3B, FOSL1, FOXA2, FOXA3, FOXF1, FOXP1, FOXP3, FRZB, FUT4, GABPA, GADL1, GAST, GATA6, GDF15, GDF7, GHR, GJC2, GKN1,
GNAS, GNL3, GOLM1, GOLPH3, GPBAR1, GPX1, GPX2, GPX3, GPX7, GRB7, GSTK1, GSTM1, GSTM2, GSTO1, GSTP1, GSTT1, GZMB, H2AX, HAS2, HFE, HGD, HGF, HIF1A, HLA-DQA1, HMGB1,
HNF1A, HNF4A, HOXB6, HOXB7, HPGD, HPGDS, HPSE, HRAS, HSP90B1, HSPA14, HSPA4, HSPB1, HSPB2, HSPB3, HSPD1, HTR3C, ICAM1, ICAM2, ICAM3, IFI27, IFNA1, IFNA13, IFNG, IFNK, IGF1,
IGF1R, IGF2, IGF2BP3, IGFBP3, IGFBP7, IKBIP, IL10, IL12B, IL17A, IL18, IL18RAP, IL1A, IL1B, IL2, IL23R, IL6, INSRR, ITGAE, ITLN1, JAG1, JMJD1C, KCNH2, KEAP1, KLF4, KLF5,
KLRC1, KLRC4-KLRK1, KLRK1, KRAS, KRT14, KRT20, KRT5, LEP, LEPR, LGR5, LIAT1, LTA, MAD2L1, MADCAM1, MAL, MAPK8, MARK2, MAX, MCC, MCL1, MDM2, MFAP1, MGMT, MGST1, MICA,
MICB, MKI67, MLH1, MMP1, MMP13, MMP2, MMP7, MMP9, MPG, MSH2, MSH5, MSH6, MSI1, MSR1, MSRA, MSX1, MT-CO1, MT-CO2, MTAP, MTHFR, MTR, MUC1, MUC17, MUC2, MUC3A,
MUC3B, MUC5AC, MUC5B, MUC6, MXD1, MXI1, MYC, MYO9B, NELL1, NES, NET1, NFE2L2, NFKB1, NME1, NOTCH1, NOTCH2, NOTCH3, NOX5, NQO1, NR1H4, NR1I2, OGG1, OMA1, OR12D3, OR5V1,
OXTR, PARP1, PCGF5, PCNA, PDCD1LG2, PDCD4, PDIA3, PGC, PIGA, PIK3CA, PIK3CB, PITX1, PKP1, PMS2, POTEF, POU5F1, PPA1, PPARG, PPIE, PROM1, PSMD9, PTGER2, PTGES, PTGS1, PTGS2,
PTH, QRSL1, RABEP2, RAD21, RBP1, REG1A, RELA, REN, RFC3, RFX1, RIN2, RMC1, RNF11, RNF121, RNF128, RNF130, RNF139, RNF14, RNF141, RNF24, RNF32, ROCK2, RPE65, RPP21, RPRM,
RTRAF, RUNX3, S100A2, S100A4, S100A7, S100A8, S100A9, S1PR1, SAFB, SAGE1, SAT1, SCO2, SELENBP1, SFRP1, SFRP2, SHBG, SI, SKI, SKIL, SLC10A2, SLC12A6, SLC2A1, SLC52A2, SLC67A1, SLC9A1,
SLCO6A1, SMAD4, SNAI2, SOAT1, SOCS1, SOD1, SOD2, SOX2, SOX9, SPAG11A, SPAG11B, SPARC, SPINK4, SST, STAT3, TAC1, TAS2R13, TBX5, TERT, TFF1, TFF2, TFF3, TFPI2, TGFB1, TGM2,
THEMIS, TICAM2, TIMP1, TLR2, TLR4, TLR9, TMED7, TMED7-TICAM2, TMEFF2, TMOD1, TNC, TNF, TNFRSF12A, TNFRSF8, TP53, TP63, TPPP, TREX1, TRIB3, TRIM21, TRIM31, TRIM39, TRIM39-RPP21, TSPAN18, TSPYL2,
TYMP, TYMS, UBE2C, UBL5, UVRAG, VCAM1, VDR, VEGFA, VIM, VPS35L, VSIG10L, VTN, WIF1, WNT2, WNT3A, WNT5A, XPR1, XRCC1, ZEB1, ZNF217, ZNF569, ZNF682, ZNF793, ZNRD2
